PMC8630779-NIHMS1757901-supplement-6.xlsx-POG570 SINE 20Kb SV-expr UP-Gene Id
Homo sapiens, Enrichr library Rummagene signatures

Study: PMC8630779
Set type: gene sets mined from supplementary tables of open-access papers
Resource: https://rummagene.com/

Labelled up (24):
MAGEA4, PRTN3, MAGEA11, CNOT2, MAGEA9, MAGEA3, RPL19, MTBP, RAP1B, CELA3B, CELA3A, MAGEA8, PRKACB, STARD3, RAP1BL, C1QL4, ADAM11, MAGEA9B, PLEKHG2, SIRT4, MAGEA10, MAGEA6, BRS3, TBC1D15
